Organism: Homo sapiens
Source: DisGeNET, all sources
Class: Disease or Syndrome

Score 0.1 to 0.3 (1):
TFAP2B

Score below 0.1, mostly text-mined (6):
- REM1 (RRAD and GEM like GTPase 1)
- GNAO1 (G protein subunit alpha o1)
- HLA-DQB1 (major histocompatibility complex, class II, DQ beta 1)
- HLA-DQB2 (major histocompatibility complex, class II, DQ beta 2)
- ATXN3 (ataxin 3)
- SNCA (synuclein alpha)

Disease: Parasomnia
UMLS: C0030508
